Organism: Homo sapiens
Source: miEAA, NPInter mature

microRNAs (9):
- hsa-miR-1227-3p
- hsa-miR-342-3p
- hsa-miR-34c-3p
- hsa-miR-377-3p
- hsa-miR-466
- hsa-miR-485-3p
- hsa-miR-510-5p
- hsa-miR-532-3p
- hsa-miR-941

microRNA set: FAM69C
